Organism: Danio rerio
Source: Gene Ontology annotations
Aspect: biological process
Evidence codes: IMP mutant phenotype

Genes annotated directly (1):
- atcaya (ATCAY kinesin light chain interacting caytaxin a): acts upstream of or within, IMP PMID:26343454

Further genes annotated to more specific terms (1):
- nalcn (sodium leak channel, non-selective)

GO term: regulation of synaptic transmission, cholinergic
Any process that modulates the frequency, rate or extent of cholinergic synaptic transmission, the process of communication from a neuron to another neuron across a synapse using the neurotransmitter acetylcholine.
Identifier: GO:0032222
Parent terms: is a modulation of chemical synaptic transmission
Regulates: regulates synaptic transmission, cholinergic
Child terms with annotated genes: positive regulation of synaptic transmission, cholinergic (1)
